Organism: Homo sapiens
Source: ChEA3 tissue library, liver
Content: genes co-expressed with the factor in samples of this tissue

Co-expressed genes (300):
ZNF610, ZNF83, THSD4, RERG, ZNF808, TBC1D9, BCL2, ZNF880, ZNF737, ERBB4, TRPS1, ZNF701, ZNF43, MRTFB, ZNF135, ZNF264, MNMIP1, SRGAP1, GATA3, ZNF117, ZNF107, ARHGAP32, TCTN1, RAD17P1, DOCK1,
ELAPOR1, PRLR, ZNF532, ZNF347, CTD-2046J7.1, RP11-311D14.1, TNRC18P1, BMPR2, ZNF587, ZNF827, RUNX1, PIK3R3, ITIH6, GRAMD4P8, SYCP2, ODF2L, PRR36, SLC35E2B, HIVEP3, RP11-124L9.2, ZNF431, SPEF2, HNRNPA1P14, ZNF766, ZSCAN30,
GK5, KLF8, ZNF609, PCDHGA5, NAALADL2, MED13L, CTD-2245F17.3, RP11-88E18.1, PHLDB1, PBX1, HCAR1, KB-1562D12.2, PHC3, ZNF138, ZNF506, INPP4B, ARHGEF38, SLC39A6, ZNF708, ZNF91, ARID2, ANKRD50, TEAD2, RBMS2, ZNF793,
IRX5, RP11-497H16.5, ZNF621, ZNF320, NEDD4, ZNF836, AC012513.4, SH3RF1, ORC4, PROB1, BPTF, ESR1, ZNF260, FAM227A, ZNF776, CASZ1, MECP2, ZNF736, GSG1, KMT2C, KIAA0753, CEP89, PGR, ADNP, APPBP2,
TMEM212, ZNF8, GRAMD4P3, NSD3, ZNF397, WDFY3, CCDC191, C4orf36, DGKH, PPP2R3A, ZNF611, DNAAF9, NUFIP2, CELSR1, PPFIBP1, SYNE2, TBC1D8B, ZNF606, SCD5, PCDHGB3, CFLAR, ZNF514, LPP, PCDHGA6, CCNG2,
TANC2, CDKL5, MTCL2, ASB3, ZNF440, TRPM4, RPGRIP1L, PATJ, CFAP54, SYTL2, RASEF, FTO, CFTR, PRR12, ZNF84, MAST4, PCDHGB1, MBD5, ARHGAP35, ASTN2, ARL10, RP11-557C9.1, BCLAF3, CEP126, SPDEF,
ZNF814, BLTP1, GABBR1, NEK11, DMTF1, ZNF253, FBXL2, MXRA5, RIMS1, UBN2, ZMIZ1, NKAIN1, MIPOL1, MTND5P19, PXDNL, ZNF92, CACNB3, FSIP2, CACNA1D, PEAK1, KAT6B, ZFP62, SIPA1L3, KLF7, DZANK1,
SPACA6, KANSL1, NCOA6, ZNF667, ATP8B1, BTBD7, LMX1B, ZNF329, SHISA9, CST9, PARP15, GPR139, RP11-486B10.4, KANSL1L, NPHP1, ZNF160, WTIP, RP11-575N15.1, BRIX1P1, LLNLR-304A6.2, ZNF527, MYO6, MARF1, PIAS3, CCDC74B,
RERE, TMC4, AGO3, KLHL36, ARHGAP22, NPEPPS, H2BW2, PRDM2, WASF5P, LRRC37A3, ZNF585B, DACH1, SYNGAP1, ZNF561, ZNF486, LRRC57, ATXN3, LONRF2, FAM241A, LATS1, GNRHR2, FMN1, KPNA5, ATP9B, TESMIN,
FZD1, ZNF432, HTN1, ZNF439, VPS13B, ZNF26, COL10A1, ZNF562, PKNOX2, APP, CTD-2008P7.6, CYBRD1, MAP3K12, CYSLTR1, TMEM268, HERC2P8, DNAJC10, ZNF552, TTC3, HERC2P5, ZNF677, MAML2, RNF213, ZFP3, SDK2,
RABGAP1, ZNF70, CDK19, KRABD2, ZMYM4, ABI2, ARSG, CLSTN2, ZFP82, MTND1P8, CAPN13, FAM117B, RP11-16O13.1, CSRNP2, EVL, ZNF844, FAM222B, C6orf132, PCDHGA4, ANKIB1, RP11-153M7.3, ZNF426, DDR1, WDPCP, COL8A1,
KLHL33, MED13, RAB6C, ZNF829, SSC5D, FGFR1, PSORS1C1, MAP3K1, ZNF551, HDAC7, TET2, LINC02210, ZNF417, OGT, ZNF525, AVL9, ZNF652, SMAD2, CRACR2A, GSK3B, FRS2, MACF1, ZNF100, ZNF791, ATXN1

Transcription factor: ZNF528 (zinc finger protein 528)
